# PMC7767860 F2

Organism: Homo sapiens
Source: Enrichr library PFOCR Pathways 2023
Set type: genes read from a pathway figure of a published paper
Resource: https://pfocr.wikipathways.org/

Genes (10):
- MAK (male germ cell associated kinase)
- MTOR (mechanistic target of rapamycin kinase)
- SKI (SKI proto-oncogene)
- SMAD1 (SMAD family member 1)
- SMAD2 (SMAD family member 2)
- SMAD3 (SMAD family member 3)
- SMAD4 (SMAD family member 4)
- SMAD5 (SMAD family member 5)
- SMAD6 (SMAD family member 6)
- SMAD7 (SMAD family member 7)

Study: PMC7767860
